Transcription factor: ZNF181 (zinc finger protein 181)
Species: Homo sapiens
Database: ChEA3 tissue library, ovary
Content: genes co-expressed with the factor in samples of this tissue

Co-expressed genes (300):
CTD-2553L13.7, RP11-1081M5.3, KIAA1143, EPC1, CPLANE1, ZNF37A, UBA2, BAZ2B, ZNF33A, ZFP37, CAPN7, CCDC30, ZNF507, RPL31P58, ANKRD12, PBX1, EXOC1, TERF1P1, SYNJ2BP, RPL21P32, ZNF44, SCGB2B3P, ZNF849P, N4BP2, ZFP30,
MTA3, OPRK1, OR4A14P, ETF1P1, ZNF564, ZNF137P, IL6STP1, HNRNPDP1, RP11-481A20.10, RP11-474L11.5, ZNF98, PLEKHA4, MTND1P34, RP3-405J10.5, ZNF248, RP11-332O19.2, LRRC19, AC092106.1, FAUP1, ETV3L, ZNF518A, OR7E117P, RP11-107K17.2, RP3-415N12.1, FARSBP1,
RP11-310H4.6, RP11-673D15.8, RP11-5A11.2, RPS15AP10, THAP12P2, HIGD1C, RP11-317B7.2, HORMAD1, POLR3C, SETP11, RP11-18B3.3, RP11-2G17.1, RPL5P18, BTBD10P2, RP11-42O15.2, ARL6IP6, AL121657.4, RP11-252O18.3, CTAGE11P, RP13-93L13.1, HNRNPA1P73, GMEB1, RICTOR, AC005776.1, ATM,
RP11-204E4.4, BNIP3P29, RMI1, NPM1P28, COX6CP8, MTCO3P17, ZNF736P8Y, C9orf152, AC009963.6, B3GAT2, ANGPTL1, FAM133CP, RPL12P14, CTA-415G2.2, AC006328.1, AC012005.2, RAB41, SETP22, MTND2P40, HNRNPA1P11, ICE2, RP11-484D2.3, AC023128.2, RP11-359H18.2, NOTCH2NLA,
RP11-9D8.1, PPATP1, ZNF391, AC139103.1, RP11-1074O12.1, CTD-2083E4.5, AGGF1P3, MTCO1P22, AC138517.6, NPHP3, RP11-729L2.2, PRELID2, ZNF354C, CASP8AP2, DUTP2, RP11-1217F2.9, TLK1P1, RP11-257I8.1, PFN1P2, HNRNPA1P37, AC124914.3, SEL1L2, ZNF529, ZNF682, CNOT6LP1,
ZNF92, VCPIP1, ELF2, RP11-193I22.2, AP000866.1, AC126544.4, RAB22A, ZNF480, RNF144A, ZYG11B, HNRNPKP3, PHIP, RP11-346M5.1, RP11-365D23.4, SEPTIN14P12, CEP44, VPS8, RP11-744D14.1, ZNF700, CBX3P5, RP11-927P21.5, RP11-102M11.1, KIF5B, RP11-365O16.5, IMMP1LP1,
RP11-302F12.2, HNRNPCP8, GPX1P2, ZNF528, NR1D2, CTAGE16P, AC105402.2, GSX2, IKZF2, RP11-22B10.3, TAS2R63P, IL33R, CUL4AP1, CYP3A7-CYP3A51P, SUCO, CDCA3, RPL21P129, RP11-478B9.3, CPQ, RPL12P4, DORIP1, ZNF285, FZD4, MIOS, MPHOSPH8,
HNRNPA1P36, SETP5, HSPA14, ZNF808, NTSR2, STAG3L4, AC079248.1, DCAF13P3, RP11-185N2.1, RP6-24A23.6, MSANTD4, RPS3AP46, TBC1D12, CTC-463N11.1, TRAPPC3L, RPL31P7, ZNF85, TAS2R19, HNRNPA1P13, ZBED5, INIP, TRBVA, ZNF254, KDM6A, RP11-382H24.2,
CARF, ERMN, KRABD2, PAXBP1, E2F6P4, PDGFD, ZNF680, CCSAP, AC004019.10, RPS10P3, UBTFL9, TBC1D19, MTND4P13, MORC3, RP11-488L18.4, SYT14P1, DMXL1, RPL17P26, RP11-457K10.2, PTMAP6, MTND1P29, ZNF611, RP5-928E24.4, RP11-266K4.1, RP11-420H19.2,
KRTAP4-1, EPB41L5, RP11-795H16.2, AC004945.1, COA1, ST13P20, ZNF260, PMS1, LSMEM1, POU5F2, SCG3, CTD-2593A12.4, ZNF836, ANGEL2, TRBV5-2, DIRC3, RP3-437C15.1, C5orf24, VSX2, PCMTD1, RNPC3, EIF4EBP2, RP11-351I21.7, SMIM8, DENND4A,
FBXL2, RPL22P11, RP11-271C24.3, SDCBPP1, IKZF3, OR5AP2, RO60, FAM90A22, AC007326.9, UGGT2, KLHL38, NANOGP1, DYNLT2, SLC9A7, HCFC2, ZNF208, RDH8, SETP20, USP45, RANBP17, RP11-561N12.2, POGLUT2P1, HMGB3P27, FMO8P, HSP90AB7P,
RP11-531F16.3, VPS50, AC006116.22, FSD2, SETP14, PDCL3P4, ZNF121, BICRAL, PBRM1, RP11-56B16.2, CTD-2542C24.14, SOS2, TSNAX-DISC1, ZMYM2, ZNF599, RPL5P17, USP9YP21, NMNAT1P5, ZNF281, BIRC6, ZNF845, AC006427.2, ZNF701, UBE2V1P2, CTD-2013N17.1
